Organism: Homo sapiens
Source: ChEA3 tissue library, retina
Content: genes co-expressed with the factor in samples of this tissue

Co-expressed genes (299):
ZNF671, ZNF134, ZNF763, ZIK1, ZFP3, ZNF302, RSPH14, USP51, BEX4, ZNF181, GPRASP2, ZNF606, PAIP2, DYNLL2, HDHD2, ULK2, GPRASP3, ZNF615, RP5-981L23.2, LAMTOR3, ZNF304, AMZ2P1, PABPC5, ZNF211, IFT27,
MAGEE1, ZNF420, ZNF776, DGCR6, ATP6V1G1, RAB39B, ZNF627, RABEP1, TCEAL7, PGRMC1, PHF10, AC006116.22, FUNDC2, ATXN7L3B, GPCPD1, HMGN3, TCP10L, RNF146, EIF1B, MAGEH1, HTATSF1, CTD-3018O17.5, ZNF132, RTL5, TSPYL4,
PAK5, PNMA8A, FAM219B, FMR1, GOLGA7, UBQLN2, MORF4L1, EIF4EBP2, ATPAF1, NDN, LSM14A, ZNF737, OCIAD1, ZNF415, ZNF577, MAGOH2P, PHYHIPL, PTPRA, ZNF772, SLITRK2, LLNLR-285B5.1, ZNF254, PCMTD2, VBP1, MROH8,
ZNF711, EPX, ZMAT1, KIZ, MMD, ACTR10, RNF38, SS18L1, ATOSA, VN1R1, NDFIP1, GET1, SMIM10L2A, DLG3, EPM2AIP1, SNN, MMUT, EXD2, ANKRD46, RAB28P5, TCEAL5, ZNF512, ZBED5, HSDL1, SPIN3,
VEZF1, SALL2, SATB1, VN1R108P, ARMCX1, NAP1L3, PREPL, PDE9A, MRFAP1L1, SUGP2, ZNF404, GGPS1, MSI2, PJA1, SMIM17, NELL2, TMEM254, ISCA1, AC006116.27, ZNF260, MTNAP1, RNF150, CASC3, DCAF7, PCYT1B,
ZNF616, KAT8, ZNF781, ZNF350, MT-CO3, HNRNPDLP4, SSBP3, TAF9B, ZNF136, RBM18, MYT1, ZNF253, RALGPS1, ZNF416, RAMAC, ZNF180, GATM, BTBD3, CLDND1, PIP4K2B, ZNF614, MTSS1, MAGEL2, COA5, ZNF135,
NUDT11, ZBTB14, PNMA1, RPL12P28, NUDT16, CES5AP1, LRCH2, ADARB1, CERK, NOL4L, GDF11, MAGEE2, ZNF432, INPP5F, PWWP3B, CIRBP, ST13, ZNF222, MAP2K4, ZNF844, ZNF287, LYSET, TTC3, ZSCAN1, C21orf91,
EIF3L, NLGN4X, RFPL3S, ANP32A, PEG3, PPM1E, COIL, BEX2, VSTM2B, FRMD4B, NGRN, KCTD15, TMEM167A, TARS3, TSPAN3, ZIC3, GEMIN8, NALF2, MT-CYB, ZNF24, TMEM50B, ORMDL1, TENM1, CTNND2, DPY19L3,
MTFR1L, KIAA0232, BCOR, RTN3, PAK3, CFDP1, ZNF507, SMDT1, RADX, TOX3, DYNLRB2, KLHDC2, PRPSAP2, PJA2, COX11, UQCRC2, RP11-835E18.4, UBE2E3, PARP16, SLC25A14, PATZ1, ZNF22, GSPT2, KAT14, NCOA5,
UBA5, DOK5, RCHY1, MAPRE2, NAP1L5, MT-CO2, HMG20A, HPS4, CELF2, DACH2, SEZ6L, RP4-669P10.19, AXIN2, CECR2, AC074141.3, ZNF649, C21orf140, ELMO2, ZNF491, GABPA, KLHL15, ZNF418, HMGN1, MARF1, TAFA5,
C22orf39, MOSMO, RABL2A, GABARAPL2, WSB1, MAPK6, RAB33A, DTNA, RBM11, EBAG9, ZNF461, TRIM36, COPG2, GSTA4, MAP6, ZNF550, FAM229B, DYRK1A, PRKCB, ZNF175, SHISA7, BSPH1, ZNF154, AP3S2, MTMR3,
ZNF502, TMEM167B, SEPTIN3, RPS11, BMI1, ADPRM, COX20, TERF2IP, TRAPPC13P1, LRRC37BP1, ZNF337, MAGEF1, RP11-242D8.2, RTL8B, ATP9A, FRRS1L, PAFAH1B1, PRPF38A, ZFP90, TMEM230, ZNF880, ZNF528, COQ7, RBMX

Transcription factor: ZNF582 (zinc finger protein 582)
